# PMC8028707-12864 2021 7505 MOESM1 ESM.xlsx-Supp T5 Up DownDEG-Unnamed 7

Organism: Homo sapiens
Source: Enrichr library Rummagene signatures
Set type: gene sets mined from supplementary tables of open-access papers
Resource: https://rummagene.com/

Labelled up (264):
ABCA9, ACTN1, ADAMTS8, ADARB2, ADCYAP1, ADPRH, ADPRHL1, AFF1, AK5, AK8, ARHGAP25, ARHGAP26, ARHGAP31, ARHGEF3, ARRDC2, AURKB, BAIAP2, BCL2L1, BDNF, BTBD10, C1D, CAMK1G, CBLN1, CBLN2, CCDC137,
CCDC148, CCKBR, CD14, CDH12, CDH13, CDH7, CFAP91, CHGB, CHI3L1, CHST8, CLIP1, CLVS2, CNGB1, CNR1, COL4A1, CORT, CRHBP, CRISPLD2, CSPG4, DCLK1, DGKG, DIO2, DNAJA1, DNAJB5, DNAJC3,
DPF1, DRD5, DUSP6, E2F1, ECEL1, EDN1, EEF2K, EFNA3, EFR3B, EGR2, EGR3, EGR4, ELAVL2, ENPP5, ENTREP1, EPHA4, ERC2, F2R, FABP3, FAM163A, FAM167A, FGR, FHOD1, FKBP5, FLVCR1,
FOSL2, FREM1, FSTL5, GABRA3, GABRG2, GAD2, GADD45B, GALNT18, GALNT9, GCNT4, GDA, GFRA2, GNAL, GOLGA7B, GPR22, GPX3, GRAMD1B, GRIN2A, GRP, HCLS1, HCRTR1, HECTD2, HIF1A, HOMER1, HPCAL1,
HS6ST3, HSPH1, IGSF10, IGSF3, IGSF9B, IL12RB1, INHBA, INKA2, ISM1, ITPKA, JAZF1, KALRN, KBTBD12, KCNB1, KIAA0319, KIT, KLHL25, KLHL29, KRT80, LARGE1, LDB3, LDHA, LIFR, LINGO1, LIPG,
LONRF3, LRATD1, LRFN2, LRRTM4, LTN1, LY75, LY75-CD302, MAGI1, MAP3K6, MAPK6, MAS1, MC4R, MCHR1, MCTP1, MGAT5, MLLT11, MT1X, MT2A, MYCL, MYCLP1, NEB, NEDD9, NELL2, NEUROD2, NEUROD6,
NFE2L3, NOCT, NOD2, NOL10, NPPC, NPTX2, NPY, NR4A3, NRN1, NSG2, NUDT21, NXPE3, OOSP2, OPRK1, OTOF, OTOP1, P2RX5, PAK3, PANX1, PAQR8, PARM1, PCDHA4, PCSK1, PCSK2, PDE4D,
PDGFC, PDK4, PDP1, PEG10, PER2, PGM2L1, PITX3, PLEKHG5, PLPPR4, PNMA8A, PNOC, PPP1R14C, PRICKLE2, PRSS12, PSD3, PSEN1, PTGS2, PTHLH, PTPRN, PVR, RAB3B, RAB3C, RASAL1, RASSF5, RCAN1,
RELN, RGS1, RGS14, RGS4, RGS8, RIMBP2, ROBO2, RUBCNL, SACS, SCG2, SCN3A, SCN3B, SDC4, SDHC, SDK2, SEL1L3, SEZ6, SH3RF2, SLA, SLC17A7, SLC24A2, SLC29A3, SLC2A13, SLC30A5, SLC7A8,
SLIT2, SLITRK1, SMPD3, SNCA, SSTR2, STMN1, SV2C, SYNJ2, SYNPR, SYT17, SYT4, SYT6, TACC1, TAFA1, TAFA2, TAMALIN, TBX19, THEM5, TINAGL1, TMOD4, TUBA1B, TUBB2A, TUBB3, UHRF1, USP53,
VGF, VIP, WSCD2, XBP1, YWHAZ, ZBTB16, ZDHHC22, ZNF189, ZNF436, ZNF486, ZNF506, ZNF679, ZNF722, ZNF735

Study: PMC8028707
